Organism: Gallus gallus
Source: Gene Ontology annotations
Aspect: molecular function
Evidence codes: IBA biological aspect of ancestor; IEA electronic annotation

Genes annotated directly (1):
- ALDH4A1 (aldehyde dehydrogenase 4 family member A1): enables, IEA; IBA

GO term: L-glutamate gamma-semialdehyde dehydrogenase (NAD+) activity
L-glutamate 5-semialdehyde + NAD+ + H2O = L-glutamate + NADH + 2 H+.
Identifier: GO:0003842
Parent terms: is a aldehyde dehydrogenase (NAD+) activity
